Organism: Homo sapiens
Source: Harmonizome dataset ChEA Transcription Factor Targets 2022
Set type: transcription factor
Association: target gene-transcription factor associations from low-throughput or high-throughput transcription factor functional studies
Measurement: association by data aggregation

Genes (1591):
TMEM120A, ARHGAP27, SEC24A, IL15RA, FEZ2, LOXL2, ITIH5, CYP2W1, ZBTB8A, RABIF, GAS2L1, NGDN, KCNG1, TMEM72, YJEFN3, ZNF528, ANKRD44, NCALD, INO80, U2AF1, USP36, SLC17A9, IKZF1, HIGD2A, CREBBP,
LSG1, TRAM1, ZFP14, CUTC, MLLT10, EMILIN2, IQSEC3, PRAF2, HMOX1, EPB41L1, XTBD1, ADARB1, RECQL4, OR6B3, EPB41L3, PRKX, SHE, LGR4, ARMC2, MYH4, PBK, AK2, FADD, RGS3, EPOR,
ANGPTL2, TTC32, SUMO4, ADNP, PSG9, FANCE, LPAR5, MICAL3, RSBN1, SLC18A2, CARD9, RHOXF2, NUP98, HNF1B, CPLX1, NXN, RFX2, KLF1, WDR5, TCEA3, SGCZ, EGFR, B3GNT9, NELL1, AATF,
WFS1, CPNE5, APOM, KCNJ16, BRI3, BNIP1, OLIG3, TAF10, KLHL12, LMX1A, S1PR4, CXCR2, SLC22A12, CHAF1B, GAMT, LIN9, WNT7A, KIAA0513, FIGNL2, RNF186, RASSF2, FOXI3, COG2, DEFB132, EIF2S3,
USO1, CUX2, LCTL, TIGD6, PIWIL1, CNGA3, ZNF383, CYSLTR2, LAIR1, HRNR, NNT, PCDHGB4, PDIA2, HMGCR, TSKU, KCTD5, ZRANB3, FLAD1, TRIM71, PKN2, BCAS4, EXPH5, OSBPL5, FZD9, RHOB,
FREM1, FBXO2, EMP3, EPCAM, KLHL8, HSDL2, PKD2L1, CLDN19, BEND3, ROS1, IRF5, ODF1, DHRS7B, IL6ST, CD46, SLC26A3, SMPD3, MRPS31, FST, MYH2, MKLN1, FGFR2, ZNF557, CPEB1, GK5,
SEZ6L, TRDMT1, ZNF512, TFF2, WDHD1, CHKA, FOXC1, FKBP6, RPL29, CCDC30, DNAJB2, RCAN1, NME3, ATP6V1C1, GJB4, MRFAP1, PLD1, GUCA2B, SF3B3, WDFY4, TPRG1, PSME4, TGFB2, CDKN1C, ACOT7,
MPPED1, PNLIPRP2, CDH5, N4BP1, PSMG4, SLC25A38, ZNF596, CHN2, CREB3L1, PLA2G3, BID, SLCO4A1, ACBD3, GLT1D1, KCNK3, MED16, ELN, CIRBP, ZFAND6, KIAA1755, PNPLA5, GMDS, ATP11A, OR7D2, JUND,
TNNT3, CATSPERG, SYDE1, NCCRP1, EPS15L1, STK39, TNIP2, MAP3K3, MIXL1, LMF1, RUNX1, SNTB2, SFMBT2, HOXA5, RTN4, TBL1X, SYT7, DNMT1, GIMAP6, OR10H4, FAT4, TMSB4Y, FGFBP3, KDM2A, PGA5,
RNASEH2B, CDC123, TLE6, SH3TC1, EXOC2, PCMT1, PRDM11, LRP6, BMP8A, ARHGEF11, CARD10, MTMR1, CDC34, ZMYND11, FKBP8, HECTD1, KBTBD12, UNC13A, MYOG, LIMK1, PXN, DEGS2, CNKSR1, ZNF347, GRB10,
TAS2R10, NACA2, ADAMTS16, ACTL8, LDHB, ZNF503, POLE4, NKX6-2, SLC46A1, EYA4, SLC38A8, TMC6, WAC, GRID1, LRFN2, INO80C, CPT1C, PRPS1, UBE2T, CYP4X1, ZNF107, CALML5, UQCRC2, GPNMB, ADPGK,
PDE3B, UPP2, TJP3, ARID1A, PRR22, PPP3CC, SKI, PRIMA1, GART, THAP4, XYLB, SYCP2L, IGFBP1, PITPNM3, IGFN1, DPYSL4, PIAS1, MICALL2, RHOT2, RAB4A, GAL, CDK8, PDK3, LDLRAD2, PLAU,
SRL, HHIPL1, FOXE1, NUB1, CDK5R2, DNAJB6, PPP1CC, MYOZ3, SMOX, PRPF38A, ZNF573, ETV5, PREX1, TAF7L, RGS9, SLC47A1, PRKCE, CLDN4, PNRC2, PPP2R5D, GAS1, SPTY2D1, WDR7, NUMB, TRERF1,
PHF19, SAMD11, ASGR2, ESF1, BRD10, MAP4K3, HSPA4L, HAGHL, TRIM36, GANC, AMFR, ELL2, STOX1, FHL2, ATOH8, CACNA2D2, RAB30, CDH26, ZMYND12, PIAS4, PLAC1, RFTN1, ADAM33, RAB33B, GNG2,
ARL8B, EXTL3, GCK, SSBP2, UCN3, UBE2R2, NT5DC3, GRID2, CHIT1, ANKRD12, BEX4, BEND6, TEKT2, MOB2, ZNF468, CFD, TOMM7, MAPK8IP3, CREB3L3, PPT1, CDC42EP2, ITIH2, ARL17B, NUP93, PTGES,
SGCG, SLC44A3, RORA, RNF34, SPANXN2, SNTG2, ZDHHC18, ZBTB44, CD300E, OAS3, HIP1, MUL1, ZBTB2, DNAJB5, TAL1, CTDSPL, MANEAL, RNF212, REEP5, TESC, CD248, RABGAP1, NUDT13, FGF7, RASL10B,
RNF220, CD9, ZNF480, CTBP1, DOCK11, MDM2, ABHD4, AP2A2, RAB11FIP5, USE1, APEH, HSD11B1, CBX4, SCMH1, CPXM2, AGPAT2, SENP1, UBE2N, FAM53A, CRLS1, CHID1, C1QTNF6, SDC3, PAQR9, VTCN1,
KRTAP4-4, SUB1, GPC1, RBBP4, AZIN1, GPR75, PSG1, XRN1, SLC6A1, TMEM160, TNFRSF21, MTMR2, ZNF230, TXK, SNPH, PTPRJ, NBEA, ZMYM2, GALK1, SETX, B4GALNT4, CSPG5, CAPN5, TNRC6C, LRCH2,
CLIC3, LHX4, ACTB, PLXNB1, POLR3H, TSPAN4, NOC3L, BTNL9, QRICH2, ARPC1B, NHSL3, ATP2B3, FKBP4, ADAMTS9, TTYH2, ZNF404, ACOT11, HEATR6, PRR5L, CA6, CTBP2, CCNO, LAMB3, DEGS1, FBXO28,
TIPE1, SESN1, NUDT3, ADRB1, GPAM, SYNM, TEX11, GLP1R, RPLP0, PFKFB3, PAX6, TMEM95, LDLRAP1, TIAL1, SIK3, MYO1G, LYL1, CLEC4M, TRIM42, NLRP5, GPR161, CACNG3, STK32C, AQP9, TIMM17A,
TPSG1, GDF9, CALR, ME3, PTTG1, ISL2, GPR157, KRT13, C1QTNF8, SNN, NMT1, KNTC1, MCM2, CSNK2A1, UBR2, NHLH2, RFK, LMO2, ATCAY, SMURF1, OTUD6B, TNFAIP2, INPP5A, VSTM2L, ZFAND3,
CMPK2, SCGB1A1, GPI, MYL6B, RYR1, C2CD4C, B3GALNT2, ATG4C, F11, GPR25, PTPRU, AP1B1, GET1, KLHL10, L3MBTL3, GSTM1, ACTL6B, UBE2E2, PRTG, SLC22A4, CGN, PRSS27, SBNO2, SHKBP1, QSER1,
GRAP2, TMEM190, GBP2, CDC5L, SPIC, NEUROG3, TEKT5, LYZL6, SLC2A5, SCN11A, ATXN1, TNFRSF18, NR4A1, SSBP3, MYB, NTRK2, METTL9, MSRB2, GPR173, MYO1B, TCERG1L, MDGA1, SCRN1, TMEM132B, DIP2C,
CNOT8, KCTD11, FAM3D, MAPRE3, MYO9B, MYLK4, LPCAT1, ALKBH5, RBM19, ZNF567, HYAL1, NKX1-2, TEX2, PLEKHG6, NUMBL, FBXO31, TEF, SH3BGRL3, LGALS3BP, TTC14, NADK, BCOR, MRC2, MAP4K1, TRRAP,
PCCB, TALDO1, OR6C68, TRH, CATSPER3, SIPA1, KRT8, WDTC1, FBXL4, GNRH1, PNPLA6, MBTPS1, RAC2, DDR1, SCPEP1, BCL2L13, SUN1, FIGN, PNPO, PRKAR1B, RPA2, DCN, TFDP3, KCNJ15, CRYBB2,
ZNF485, ADCY9, NUDT7, CD5, ADCY2, PDRG1, NRIP2, BASP1, EPN2, VIPR1, RBAK, ZFYVE21, ENC1, ISY1, PDE10A, CAMK1D, SPATC1, PGBD5, PIP4K2A, RRP1, OR4E2, USP39, MAP7, RSBN1L, CHI3L1,
TOR1B, ZER1, TMEM187, FOXF2, BTNL8, LILRA1, AGAP4, KDELR2, SDK2, BCR, SAV1, ABCG1, ZMIZ1, C1QTNF1, HELZ, RET, NEFL, CYP27B1, HSF2BP, GSX2, TRNAU1AP, CENPE, WFDC11, IDH3G, SMG7,
KCNJ6, LIPC, COMP, NOTCH1, C2CD4B, CPNE3, DNAJB7, TEKT3, JARID2, RASA1, RASSF8, ASB10, AFAP1L1, NLN, SLC6A19, NDUFS8, GALNT11, PPP1R12C, WWOX, TIMP2, OR8D2, UTRN, TEKT1, LRRC37A2, ITPR3,
MTRF1L, TMC5, MFRP, TMEM132C, SLC36A1, HOXC5, RPS6KA5, INSL3, PNPLA2, CDC27, SCRG1, PLA2G2A, PRSS38, PSMB11, TNR, OR6C75, MSX1, MNAT1, VPS37B, CDCA2, OLFML2A, LCN10, CGREF1, GAS7, TBL2,
PCK1, PLXND1, UBE2J2, OR2K2, XRN2, KRT73, TMPRSS2, SLC23A2, FARP2, TMEM9, INSR, TGM2, KEAP1, AMOTL1, HIPK4, KRTAP9-9, CYTL1, KDSR, BAD, TCL1A, MPPED2, ROCK2, FBXW5, DCTPP1, CYP27A1,
C1QTNF2, TMEM100, MCF2L, GPR142, CELA1, COL5A1, SERTAD2, ZNF33B, ZNF622, CLN3, LPAR3, BAK1, C1GALT1C1, OR2S2, ANKHD1, SH3PXD2B, ATP13A2, NHLRC3, HOMER1, RUNX3, BIRC5, NKX2-4, ST3GAL1, PSG2, FCHO2,
HGFAC, HERPUD2, SYTL2, RAD18, MEX3D, CDON, LRPPRC, ARHGEF16, VLDLR, ZNF667, MAP1LC3B2, ATOH7, SEC14L5, NUP62, EGFL7, CAMKV, STK11, FGD3, VPS35, AGXT, UCK1, BGN, MEGF6, MEOX1, GPR35,
DDX25, UHRF1, DPY19L4, PTF1A, INPP5K, AGRN, GRIN1, DDX10, SPTAN1, RNF4, LASP1, AARS2, ARHGAP22, BRSK2, ZNF236, USP35, OGG1, WSCD1, TMEM185B, LMOD3, POFUT1, EXOC6B, MFHAS1, DGKH, ATP6V1E1,
ARHGEF12, LAMP1, FBXL17, SIDT2, PEX7, MGMT, APCDD1, TDRKH, PTGIS, MGLL, HIBADH, ARHGAP11A, TLN2, TTYH3, AHCYL1, PPP1R2, SIRPB1, CNOT12, GPX4, ATF3, STAMBP, IL5, BNC2, MSL2, FSIP1,
MCHR1, RAD21L1, TNFRSF9, PEX10, CAMSAP1, PIAS2, VPS4A, MAK16, ERMP1, DLGAP2, PDZD9, DCX, OR6V1, TBC1D1, PAPOLB, PTPDC1, CITED2, DYNC1H1, RASGRP1, GABRD, SPDYE3, SIGIRR, TRUB1, ISG15, TP53INP2,
PSG4, MYOM3, JSRP1, DPM2, FOXL1, CHTF18, NAGLU, SLIT1, ADD2, RXRG, TNFSF18, COL4A1, RNF126, MAST1, RTN2, LOXL1, WNT9B, EXOC6, GFER, EDN1, IL12RB2, SIPA1L2, MYO1H, SLFN12L, FZD7,
ADAD2, KIF5C, MECP2, HEXIM2, GPD1, NOVA2, LILRB4, HAS1, GFRA1, ZCCHC14, TEAD4, STX2, RTN4RL1, ZNF329, EDIL3, GREB1, ALKBH8, FOXQ1, NAT10, TRIM62, CCNYL1, SCGB3A1, DIDO1, TRAF3, TULP3,
BHLHA9, ADCY8, WNK3, SLC24A3, ZNF845, RNF111, HPCAL1, ZNF138, MORC3, KIF26B, TTBK2, IRX5, MYDGF, CALM3, MTNR1B, SLFNL1, FAAH, SMG6, CWF19L2, NFIC, LAMP3, ERLIN2, IYD, ACTR2, UMODL1,
SLA, GFRA3, ATXN7L3, NAA25, CDC37, WASF3, MAP1S, ZNF582, POU3F1, VGLL4, FZR1, RAB26, UBLCP1, PIWIL2, ADIPOR2, RIMBP2, ADAMTSL5, NPC1L1, HYDIN, MARK2, IQSEC1, TAC1, METRN, CD4, KCNH2,
MEGF10, ZNF613, ASGR1, CDK5RAP2, OVOL1, PRP4K, WASF2, ERGIC1, SYT14, PKD1L2, ZNF562, LY96, ACOT12, CPPED1, DUSP5, MYH7B, CYP2A6, MAP1B, RIN3, NBPF3, LITAF, THADA, GPR107, NCS1, MAP1LC3A,
KCNIP1, VPS28, RESP18, BHLHE40, NUDT12, URM1, PIK3R2, LPCAT3, SLC14A1, POM121L2, VWA3A, NEDD1, ZNF836, HSPA12B, PSMF1, ADRM1, WDR18, CD81, KLF5, PSG7, ZNF296, UBE2G2, RNASEH2C, KIF14, MGRN1,
CCDC3, CR2, COLEC12, TMEM200B, CDC42BPA, ZNF599, EGFLAM, TACC3, PIGB, IL20, PTCH1, SLC7A6, SCN8A, HOXA1, SLC4A7, KPNA2, TIAM2, TWIST2, SYNGAP1, MBOAT2, ATXN2, SLC7A8, KALRN, TPST1, SSTR5,
KRTAP5-6, NFIB, AQP10, LHX3, CSPP1, RNF180, LDB1, USP50, FERMT2, DCAF8L2, ST3GAL5, NOTCH3, HDAC6, REST, LCE1E, SLC7A1, HSP90AA1, EIF1B, LOC728392, TGFBRAP1, APBA2, EPAS1, CASP14, ALK, AP3M2,
FLRT1, SIL1, CA1, SHC2, PALM3, CHKB, POM121C, FBF1, PZP, DNAH17, NOL9, CCDC149, PAK1, ASS1, FBXO16, PPARD, GOLGA6L9, L3MBTL4, IPPK, ABLIM3, TREH, SERPINH1, CDH11, CTNNB1, RAMP3,
CATSPER2, IL17RA, GPKOW, SLC30A1, LPIN2, CACNA2D3, APOBEC3F, NRAP, LRAT, PHF20, NUDT9, ZBTB3, CEP170, NOS2, TAT, PRKG1, PHF12, ADORA3, EEF2, ASPRV1, CHST9, PKN3, SIN3A, TSPAN16, SPO11,
FGF8, ZC3H3, COG3, RGP1, GRIA4, VWA5B1, SNRNP35, ABCC11, TDRD9, OR10J1, XKR6, MYH9, PMEPA1, DZIP1, SGSM1, SCLT1, LRRC10B, HSH2D, NTM, TAF1B, ITGAV, NDUFS6, RCOR1, CCL24, ZNF346,
EPC2, THOC2, MLYCD, NHEJ1, TUBAL3, BATF2, FGF3, DPY19L1, LYPD2, DENND4B, LPP, GIMAP4, ZBTB43, SH3BP4, FLNB, CIDEA, HINT3, AQP8, JPH3, DAPL1, FOS, ICAM5, ADRA2C, GOLGA7B, DRG2,
HADHB, ATP8B3, ADD3, NID1, SPPL3, FBXO27, CYTH1, PKD1, MIB2, RBM14, SLC7A5, TOLLIP, LINGO3, CASD1, PON1, DEFB129, MAPRE2, CHRNE, NLRP12, IKZF3, HGD, RFPL4A, OTUB1, EN1, SPSB1,
ATP1A3, ZC3H12A, BTF3, KCNT1, KCNMA1, ZDHHC9, RGPD8, SMUG1, ZNF77, TFCP2, VIP, CLU, CELA3B, PHF21A, LRRC28, ENGASE, PECAM1, TMIGD2, POMC, IL10RB, SLC45A1, MED13, UBE3C, SEPSECS, DENND5A,
ACSBG2, TMTC1, MYL3, SASH3, SRC, AIFM2, MAPKAP1, DENND1C, ACTR3B, LOXL4, GUCY2C, PPARGC1B, NANOG, AP3B2, KCNJ1, SLC45A4, KLHDC4, MAN1C1, DPYS, KCNK9, BNIP3, WDR20, HIVEP2, KRTAP1-5, PIK3R1,
GIMAP5, GLI3, ANG, ZNF696, IP6K2, ELMO1, EPS8, GNG7, SLC35D1, PSPN, ST8SIA6, TSPAN9, EIF3C, ADRA2A, TAF8, TNFRSF8, CKM, TMPRSS9, OTOS, CLDN12, PPFIA1, PDCD11, SLC23A3, FAM163B, IKZF4,
GET4, RCBTB2, PITPNB, ZFYVE28, NR2E3, ONECUT3, CADM4, HEG1, ETHE1, ZC3HC1, ZNF641, TAF1C, TIMM13, SESN2, B3GNT5, MAN2C1, MAS1, PECR, SWAP70, WFDC1, SMOC1, PSAP, GRTP1, KRT35, BAG3,
MAGEA1, FHAD1, CBLN1, ATOX1, KHK, ZNF407, ABCA4, RRP12, GABBR2, WNT2B, KCNH4, B3GAT2, CDO1, BCL11B, GARNL3, DYSF, PTK7, TNFSF13B, KDM3B, SMAD2, LHFPL4, ATP8B1, CDHR3, RREB1, LSM6,
XPA, MBNL2, LELP1, NMD3, SLC7A11, ABCA7, PRKCZ, NEUROD2, RBM5, ITGB2, FAM169A, MMP28, ARHGAP12, PCBD1, OLFM1, UBE2S, KLK14, TTLL4, BIN2, ZNF470, COL6A6, SRPK2, EGR1, ADAM32, ATP1B2,
MPHOSPH8, ALOX12B, NCAPH, GADD45B, MPL, SP6, OCM2, ISYNA1, TMEM204, ELFN2, ZNF709, CACNA1H, ZNF519, TCF15, SLC46A3, CYP26C1, GMEB2, SGPP1, TIE1, EFHC1, GCNT3, PPFIBP2, IFRD1, ZNF691, S100A5,
COL4A3, UTP20, PAPPA, SOX1, BSG, MORN3, S100A8, TRMT61A, HSPA4, TRIM43, BHLHE23, UACA, CCL5, OPTC, HAX1, ARL5B, FADS1, BCL7A, DNPEP, SDC1, TPM4, ABHD5, MYO10, LTBP2, AADAC,
EFNA2, CALML6, MEN1, RIBC2, ELOVL5, TEAD1, APOD, CTCFL, HTR7, NPHP4, ADAMTS20, PRMT6, CBS, TARDBP, CELF6, PLAC8L1, LSM4, RPL37A, SUSD1, POLR2E, GAD1, JDP2, ISG20, NDUFS7, MRPS10,
NEURL1B, CBX8, LY6D, MDH2, C1QTNF9, ZNF180, MAN2B2, PUS10, CD93, MRPL51, MMEL1, RHOG, HCK, IFT56, NPEPPS, GPR21, SLC1A2, KCNAB2, POTEA, AMIGO2, GLE1, NCF2, BBC3, RNF144B, WSCD2,
GZMM, ZNF665, NECAB2, UNCX, STXBP3, LIMS3, DIAPH1, CASP3, CCL13, SARDH, CNTNAP1, SOX11, SVOPL, NFKB2, HDC, ITPRIP, SIGLEC14, TUBB6, PPP2R2A, CRMP1, HHIPL2, ARL5C, NWD1, LENG8, PBX1,
ZNF705D, TFPT, SRGN, EML1, SIAH1, FICD, HES2, ENHO, STOML2, GUCA1C, NPAS1, TBX4, NDFIP1, LCN1, FBXL12, S100A6, TMBIM6, TGOLN2, SPRED2, SLC38A2, PGD, MYL12A, FCRL6, TNFSF12, PDE1B,
NKX2-5, IER5L, F2RL2, SOD2, DBNL, RBM12, GBX1, SOX12, ULK2, PTGS1, SSX4, KRT16, EDN3, PATE4, IRX2, EFR3B, GATA4, ARMC8, OXSR1, ING2, IGFL4, TGM4, UBIAD1, SPDYE6, SH3GL3,
CNGA2, DHX15, DVL2, ANKRD16, GNA15, GJB5, HS3ST6, COL4A2, SUMO3, ENPP4, B3GALT6, ZNF226, DIP2B, GTSF1, CACNG2, LIMA1, FGFRL1, BRD4, NEDD4, SNX32, CDC6, DUSP21, GM2A, USP9X, GATA6,
DEFB118, ZNF853, SOX6, DHFR, ACTR6, TM9SF4, CHCHD7, HSD3B1, PHLDB1, TAF9B, PLXNB3, PANK3, FCN1, ZNF234, TOMM22, TCP11L1, PLXNA3, HTR5A, POLDIP3, PLEKHA7, TRIM43B, KRT6B, LGALS12, CHDH, ZNF564,
HELQ, PTPN23, S1PR5, ASPH, CCDC154, AQP11, EFNA5, FBLN1, TCF12, PUM2, VDAC1, AMPD3, MB, KCMF1, CDC25B, MAN1A2

Gene list: KLF4-19829295-ESCS-HUMAN
Study: PMID:19829295
